Organism: Homo sapiens
Source: HumanCyc, ConsensusPathDB

Genes (11):
CNDP2, GCLC, GCLM, GGCT, GGT1, GGT3P, GGT5, GGT6, GGT7, GSS, OPLAH

Pathway: γ-glutamyl cycle
